# MAMDC4

Organism: Homo sapiens
Source: miEAA, NPInter mature

microRNAs (6):
hsa-miR-152-3p, hsa-miR-296-3p, hsa-miR-331-3p, hsa-miR-339-5p, hsa-miR-532-3p, hsa-miR-874-3p
